# PMC3228218 F1

Organism: Homo sapiens
Source: Enrichr library PFOCR Pathways 2023
Set type: genes read from a pathway figure of a published paper
Resource: https://pfocr.wikipathways.org/

Genes (9):
BAD CDC42 CDK6 CRK ETS1 GAB1 GRB2 HGF RAC1

Study: PMC3228218
